# immunodeficiency 27B

Organism: Rattus norvegicus
Source: Alliance of Genome Resources disease annotations
Evidence codes: IEA electronic annotation

A primary immunodeficiency disease characterized by residual cellular responses to IFNG in vitro and recurrent, moderately severe infections with environmental mycobacteria or bacillus Calmette-Guerin that has material basis in heterozygous mutation in the IFNGR1 gene on chromosome 6q23.3.

Associated genes (1):
- Ifngr1 (interferon gamma receptor 1): implicated via orthology, IEA based on IFNGR1 (Hsa)

Identifier: DOID:0111956
Synonyms: autosomal dominant mendelian susceptibility to mycobacterial diseases due to partial IFNgammaR1 deficiency; autosomal dominant mendelian susceptibility to mycobacterial diseases due to partial interferon gamma receptor 1 deficiency; autosomal dominant MSMD due to partial IFNgammaR1 deficiency; autosomal dominant MSMD due to partial interferon gamma receptor 1 deficiency; IFNGR1 deficiency, autosomal dominant; IMD27B
Parent terms: is a autosomal dominant disease; is a primary immunodeficiency disease
